# mmu-miR-883b-3p

Organism: Mus musculus
Source: DIANA-TarBase v9

Targets supported by HITS-CLIP (1):
Stxbp3
